tricarboxylic acid transmembrane transport
Arabidopsis thaliana, Gene Ontology annotations

The process in which a tricarboxylic acid is transported across a membrane.

Identifier: GO:0035674
Synonyms: tricarboxylic acid membrane transport
Parent terms: is a tricarboxylic acid transport; is a carboxylic acid transmembrane transport
Aspect: biological process
Evidence codes: IDA direct assay

Genes annotated directly (1):
- AT5G19760 (Mitochondrial substrate carrier family protein): acts upstream of or within, IDA PMID:11978797
